Organism: Drosophila melanogaster
Source: FlyBase gene groups

Members (4):
- dpp (decapentaplegic)
- gbb (glass bottom boat)
- mav (maverick)
- scw (screw)

Gene group: Bone morphogenetic proteins (BMP-TGF)
Identifier: FBgg0001088
Parent terms: subgroup of Transforming growth factor-beta family (TGF)
